# response to peptidoglycan

Organism: Homo sapiens
Source: Harmonizome dataset GO Biological Process Annotations 2015
Set type: biological process

Any process that results in a change in state or activity of an organism (in terms of movement, secretion, enzyme production, gene expression, etc.) as a result of a peptidoglycan stimulus. Peptidoglycan is a bacterial cell wall macromolecule. (Gene Ontology, GO_0032494)

Genes (11):
- C5AR1 (complement C5a receptor 1)
- CAMP (cathelicidin antimicrobial peptide)
- CARD9 (caspase recruitment domain family member 9)
- IL6 (interleukin 6)
- IRAK1 (interleukin 1 receptor associated kinase 1)
- IRAK3 (interleukin 1 receptor associated kinase 3)
- IRF5 (interferon regulatory factor 5)
- NOD2 (nucleotide binding oligomerization domain containing 2)
- RIPK2 (receptor interacting serine/threonine kinase 2)
- TLR2 (toll like receptor 2)
- TREM2 (triggering receptor expressed on myeloid cells 2)

Link: http://amigo.geneontology.org/amigo/term/GO:0032494
